ARHGAP11A
Homo sapiens, miEAA, NPInter mature

microRNAs (40):
hsa-miR-101-3p, hsa-miR-103a-2-5p, hsa-miR-1305, hsa-miR-135a-5p, hsa-miR-135b-3p, hsa-miR-142-3p, hsa-miR-15b-5p, hsa-miR-16-1-3p, hsa-miR-188-3p, hsa-miR-192-3p, hsa-miR-195-3p, hsa-miR-19a-3p, hsa-miR-19b-1-5p, hsa-miR-19b-2-5p, hsa-miR-2113, hsa-miR-302b-3p, hsa-miR-302d-3p, hsa-miR-302f, hsa-miR-3163, hsa-miR-340-5p, hsa-miR-374a-3p, hsa-miR-376c-3p, hsa-miR-383-5p, hsa-miR-424-5p, hsa-miR-4275,
hsa-miR-4282, hsa-miR-4317, hsa-miR-497-3p, hsa-miR-503-3p, hsa-miR-548d-3p, hsa-miR-548m, hsa-miR-548n, hsa-miR-548t-5p, hsa-miR-548x-3p, hsa-miR-570-3p, hsa-miR-589-3p, hsa-miR-642a-5p, hsa-miR-877-3p, hsa-miR-940, hsa-miR-944
